mitogen-activated protein kinase p38 binding
Bos taurus, Gene Ontology annotations

Binding to mitogen-activated protein kinase p38, an enzyme that catalyzes the transfer of phosphate from ATP to hydroxyl side chains on proteins in response to mitogen activation.

Identifier: GO:0048273
Synonyms: MAPK p38 binding
Parent terms: is a mitogen-activated protein kinase binding
Aspect: molecular function
Evidence codes: IEA electronic annotation

Genes annotated directly (2):
- DUSP10 (dual specificity phosphatase 10): enables, IEA
- DUSP16 (dual specificity phosphatase 16): enables, IEA
